Gene group: Tetraspan junctional complex superfamily
Species: Homo sapiens
Database: HGNC gene groups
Description: References: PMID:27916633.
Identifier: HGNC group 1471
Child terms with annotated genes: Pannexins (PANX) (3); Gap junction proteins (GJ) (22); Claudins (CLDN) (23); Clarins (CLRN) (3); Tetraspan vesicle membrane proteins (13); Calcium homeostasis modulators (CALHM) (6); LHFPL tetraspan proteins (LHFPL) (7); Calcium channel auxiliary gamma subunits (CACNG) (8)

Members (3):
- CLCC1 (chloride channel CLIC like 1)
- OCLN (occludin)
- PLLP (plasmolipin)

Further genes annotated to more specific terms (85):
- CACNG1 (calcium voltage-gated channel auxiliary subunit gamma 1)
- CACNG2 (calcium voltage-gated channel auxiliary subunit gamma 2)
- CACNG3 (calcium voltage-gated channel auxiliary subunit gamma 3)
- CACNG4 (calcium voltage-gated channel auxiliary subunit gamma 4)
- CACNG5 (calcium voltage-gated channel auxiliary subunit gamma 5)
- CACNG6 (calcium voltage-gated channel auxiliary subunit gamma 6)
- CACNG7 (calcium voltage-gated channel auxiliary subunit gamma 7)
- CACNG8 (calcium voltage-gated channel auxiliary subunit gamma 8)
- CALHM1 (calcium homeostasis modulator 1)
- CALHM2 (calcium homeostasis modulator family member 2)
- CALHM3 (calcium homeostasis modulator 3)
- CALHM4 (calcium homeostasis modulator family member 4)
- CALHM5 (calcium homeostasis modulator family member 5)
- CALHM6 (calcium homeostasis modulator family member 6)
- CLDN1 (claudin 1)
- CLDN10 (claudin 10)
- CLDN11 (claudin 11)
- CLDN12 (claudin 12)
- CLDN14 (claudin 14)
- CLDN15 (claudin 15)
- CLDN16 (claudin 16)
- CLDN17 (claudin 17)
- CLDN18 (claudin 18)
- CLDN19 (claudin 19)
- CLDN2 (claudin 2)
- CLDN20 (claudin 20)
- CLDN22 (claudin 22)
- CLDN23 (claudin 23)
- CLDN24 (claudin 24)
- CLDN25 (claudin 25)
- CLDN3 (claudin 3)
- CLDN4 (claudin 4)
- CLDN5 (claudin 5)
- CLDN6 (claudin 6)
- CLDN7 (claudin 7)
- CLDN8 (claudin 8)
- CLDN9 (claudin 9)
- CLRN1 (clarin 1)
- CLRN2 (clarin 2)
- CLRN3 (clarin 3)
- GJA1 (gap junction protein alpha 1)
- GJA10 (gap junction protein alpha 10)
- GJA3 (gap junction protein alpha 3)
- GJA4 (gap junction protein alpha 4)
- GJA5 (gap junction protein alpha 5)
- GJA6P (gap junction protein alpha 6, pseudogene)
- GJA8 (gap junction protein alpha 8)
- GJA9 (gap junction protein alpha 9)
- GJB1 (gap junction protein beta 1)
- GJB2 (gap junction protein beta 2)
- GJB3 (gap junction protein beta 3)
- GJB4 (gap junction protein beta 4)
- GJB5 (gap junction protein beta 5)
- GJB6 (gap junction protein beta 6)
- GJB7 (gap junction protein beta 7)
- GJC1 (gap junction protein gamma 1)
- GJC2 (gap junction protein gamma 2)
- GJC3 (gap junction protein gamma 3)
- GJD2 (gap junction protein delta 2)
- GJD3 (gap junction protein delta 3)
- GJD4 (gap junction protein delta 4)
- GJE1 (gap junction protein epsilon 1)
- LHFPL1 (LHFPL tetraspan subfamily member 1)
- LHFPL2 (LHFPL tetraspan subfamily member 2)
- LHFPL3 (LHFPL tetraspan subfamily member 3)
- LHFPL4 (LHFPL tetraspan subfamily member 4)
- LHFPL5 (LHFPL tetraspan subfamily member 5)
- LHFPL6 (LHFPL tetraspan subfamily member 6)
- LHFPL7 (LHFPL tetraspan subfamily member 7)
- PANX1 (pannexin 1)
- PANX2 (pannexin 2)
- PANX3 (pannexin 3)
- SCAMP1 (secretory carrier membrane protein 1)
- SCAMP2 (secretory carrier membrane protein 2)
- SCAMP3 (secretory carrier membrane protein 3)
- SCAMP4 (secretory carrier membrane protein 4)
- SCAMP5 (secretory carrier membrane protein 5)
- SYNGR1 (synaptogyrin 1)
- SYNGR2 (synaptogyrin 2)
- SYNGR3 (synaptogyrin 3)
- SYNGR4 (synaptogyrin 4)
- SYNPR (synaptoporin)
- SYP (synaptophysin)
- SYPL1 (synaptophysin like 1)
- SYPL2 (synaptophysin like 2)
